embryonic retina morphogenesis in camera-type eye
Canis lupus familiaris, Gene Ontology annotations

The process in which the anatomical structure of the retina is generated and organized in a camera-type eye during the embryonic life stage.

Identifier: GO:0060059
Parent terms: is a embryonic morphogenesis; part of retina morphogenesis in camera-type eye
Aspect: biological process
Evidence codes: IEA electronic annotation

Genes annotated directly (3):
- HIPK2 (homeodomain interacting protein kinase 2): involved in, IEA
- LHX1 (LIM homeobox 1): involved in, IEA
- PROX1 (prospero homeobox 1): involved in, IEA
